# Zfp697 (zinc finger protein 697)

Organism: Mus musculus
Source: DoRothEA, low-confidence levels D and E
Confidence scale: A (highest, curated) to E (lowest, predicted from motifs or co-expression)

Confidence E, positive mode of regulation (119):
Dtx4, Gls, Wdfy1, Luzp1, Kdelr3, Pgm3, Tmem268, Farp1, Lamb3, Apol9a, Cttnbp2nl, Ptprj, Oasl1, Rnf2, Nrp1, Wipf2, Dyrk3, Serpinf2, Arhgap17, Tbc1d31, Mtmr2, Srpk2, Casp7, Atp6v1b2, Atp6v1a,
Map4k4, Spry4, Lama1, Slc46a1, Synj2, Nek6, Pitpna, Gucy1b1, Rasef, Kitl, Apol10a, Rcn1, Adcy6, Apol10b, Msantd3, Slc35e1, Tbc1d30, Plekhb2, Vps37a, Gnpnat1, Gpr160, Nav1, Ywhag, Arhgef2, Nol4l,
Usp35, Abl2, Jarid2, Tdrkh, Chml, Gfpt1, Nlk, Lman1, Slc39a10, Tfg, Apol9b, Fmnl3, Adamts18, Slc60a1, Prkce, Apol11b, Prickle1, Pfkfb2, Osbpl10, Psma4, Armcx3, Ext1, Adora1, Rnf4, Marcksl1,
Erfe, Tmem140, Elk4, Cdc27, Litaf, Denr, Fam234b, Rap1b, Rala, Irgq, Rasgrp3, Clic4, Tbx3, Slc25a51, Tbc1d24, Pdia5, Cnep1r1, Patl1, Hid1, Cep170, Plau, Cbx3, Dnaja4, Pnmt, Arfgef3,
Apol11a, Slc22a4, Rapgef1, 1700066M21Rik, Gtpbp2, Ascc3, Rapgef2, Nus1, Ss18l2, Lgi3, Alg2, Fbxo34, Smg7, Tram2, Syt7, Pdxdc1, Diras1, Gpr180, Rlim
